# protein kinase activity

Organism: Caenorhabditis elegans
Source: Gene Ontology annotations
Aspect: molecular function
Evidence codes: IBA biological aspect of ancestor; IDA direct assay; IEA electronic annotation; IMP mutant phenotype; ISS sequence or structural similarity

Catalysis of the phosphorylation of an amino acid residue in a protein, usually according to the reaction: a protein + ATP = a phosphoprotein + ADP.

Genes annotated directly (22):
- air-1 (Aurora kinase): enables, IDA PMID:12048181; IDA PMID:18854144; IDA PMID:21572421; IEA
- air-2 (Aurora/IPL1-related protein kinase 2): enables, IDA PMID:12707312; IDA (has input air-2; has input icp-1) PMID:15916946; IDA PMID:18854144; IEA
- bub-1 (Mitotic checkpoint serine/threonine-protein kinase bub-1): enables, IEA; ISS; IBA
- cdk-5 (Cyclin-dependent-like kinase 5): enables, IDA (has input lin-10) PMID:17671168; IDA (has input lin-10) PMID:22252129; IEA
- dkf-2 (Serine/threonine-protein kinase dkf-2): enables, IDA PMID:19371715; IEA
- egl-15 (Myoblast growth factor receptor egl-15;receptor protein-tyrosine kinase): enables, IDA PMID:20004187; IEA
- flr-4 (Serine/threonine-protein kinase flr-4): enables, IEA; ISS PMID:15647385
- frk-1 (Fer-related kinase 1): enables, IDA (has input frk-1) PMID:15958510; IEA
- jnk-1 (Stress-activated protein kinase jnk-1): enables, IDA (has input daf-16) PMID:15767565; IMP (has input daf-16) PMID:15767565; IEA
- kgb-1 (GLH-binding kinase 1): enables, IDA (has input jun-1; has input fos-1) PMID:23352664; IEA
- kin-29 (Serine/threonine-protein kinase kin-29): enables, IDA (has input kin-29) PMID:15840165; IEA
- kin-3 (Casein kinase II subunit alpha): enables, IDA PMID:2243106; IEA
- mak-1 (MAP kinase-activated protein kinase mak-1): enables, IDA (has input unc-22) PMID:25851606; IMP PMID:25851606; IMP (has input unc-22) PMID:25851606; IEA
- mbk-2 (Dual specificity tyrosine-phosphorylation-regulated kinase mbk-2): enables, IDA (has input mei-1) PMID:19879842; IEA
- pak-1 (Serine/threonine-protein kinase pak-1): enables, IDA PMID:8824291; IEA
- pmk-1 (Mitogen-activated protein kinase pmk-1): enables, IDA PMID:11703092; IDA (has input atf-7) PMID:20369020
- sad-1 (Serine/threonine kinase SAD-1): enables, IDA PMID:20023164; IEA
- san-1 (BUB1 N-terminal domain-containing protein): enables, IBA
- tlk-1 (Protein kinase domain-containing protein;Serine/threonine-protein kinase tousled-like 1): enables, IDA (has input tlk-1) PMID:14614817; IDA (has input tlk-1) PMID:15916946; IEA
- vrk-1 (Serine/threonine-protein kinase VRK1): enables, IDA (has input baf-1) PMID:17170708; IDA (has input baf-1) PMID:22770216; IEA
- wrm-1 (Armadillo repeat-containing protein wrm-1): contributes to, IDA PMID:12651889
- zyg-8 (Serine/threonine-protein kinase zyg-8): enables, IEA; ISS PMID:11702948

Genes annotated directly: enables, IEA (292):
aak-1, aak-2, abl-1, akt-1, akt-2, ark-1, B0198.3, B0252.1, C03B1.5, C03C10.2, C08F8.6, C16A11.10, C18H7.4, C25A8.5, C25H3.1, C27D6.11, C34F11.5, C35E7.10, C36B7.1, C36B7.2, C38C3.4, C44H4.6, C49C3.10, C50F4.10, C55C3.4,
C55C3.8, C56G2.5, cam-1, cat-6, cdc-7, cdk-1, cdk-11.1, cdk-11.2, cdk-12, cdk-14, cdk-2, cdk-4, cdk-7, cdk-8, cdk-9, cdkl-1, chk-1, chk-2, chkr-2, ckk-1, cmk-1, csk-1, csnk-1, D2045.5, daf-1,
daf-2, daf-4, dapk-1, ddr-1, ddr-2, dkf-1, dyf-18, dyf-5, E02H4.6, egl-4, F09A5.2, F09C12.2, F09G2.1, F11E6.8, F21F3.2, F22B3.8, F22F1.2, F22H10.1, F23C8.7, F23C8.8, F26A1.3, F26A1.4, F26E4.5, F28C10.3, F39F10.2,
F39F10.3, F41G3.5, F47F2.1, F52B5.2, F52C12.6, F57B9.8, F59A3.8, F59F5.3, flor-1, gck-3, gck-4, gcn-2, gcy-1, gcy-11, gcy-12, gcy-13, gcy-14, gcy-15, gcy-17, gcy-18, gcy-19, gcy-20, gcy-21, gcy-22, gcy-23,
gcy-25, gcy-27, gcy-28, gcy-29, gcy-3, gcy-4, gcy-5, gcy-6, gcy-7, gcy-8, gcy-9, grk-2, gsk-3, gskl-1, gskl-2, hir-1, hpk-1, hpo-11, ikke-1, ire-1, jkk-1, K04C1.5, K09B11.5, K11C4.1, kgb-2,
kin-1, kin-14, kin-15, kin-16, kin-19, kin-20, kin-21, kin-24, kin-26, kin-30, kin-32, kin-33, kin-34, kin-36, kin-4, kin-5, kin-9, let-23, let-502, lin-18, lin-2, lin-45, lit-1, M03C11.1, M176.9,
madd-3, mak-2, mapk-15, max-2, mbk-1, mek-1, mek-2, mek-5, mekk-3, mes-1, mig-15, mkk-4, mlck-1, mnk-1, mpk-1, mpk-2, mrck-1, mtk-1, nekl-1, nekl-2, nekl-3, nekl-4, nimk-1, nipi-4, old-1,
old-2, par-1, par-4, pat-4, pct-1, pdhk-2, pdk-1, pek-1, phkg-1, pig-1, pik-1, pkc-1, pkc-2, pkc-3, pkg-2, pkn-1, plk-1, plk-2, plk-3, prk-1, prk-2, prpf-4, R02C2.1, R04A9.7, R05H5.4,
R06A10.4, R09D1.12, R09D1.13, R11E3.1, R151.1, rol-3, rskn-1, rskn-2, rsks-1, sax-1, scd-2, sek-1, sek-3, sek-4, sek-5, sel-15, sel-5, sgk-1, sid-3, sma-5, sma-6, spe-8, spk-1, src-1, src-2,
svh-2, T06C10.3, T07F12.4, T11F8.4, T15B12.2, T19D12.5, T21G5.1, T25B9.4, T25B9.5, tag-344, tpa-1, trk-1, ttbk-2.1, ttbk-2.2, ttbk-3, ttbk-4, ttbk-5, ttbk-8.1, ttbk-8.2, ttn-1, txt-2, unc-22, unc-43, unc-51, unc-82,
vab-1, ver-1, ver-3, ver-4, vps-15, W01B6.5, W02B12.12, W03A5.1, W04B5.5, W04G5.10, W06F12.3, wnk-1, wts-1, Y105C5A.24, Y106G6D.4, Y106G6E.1, Y111B2A.1, Y116A8C.24, Y116A8C.38, Y38E10A.8, Y38H6C.20, Y38H8A.4, Y39G8B.5, Y43C5B.2, Y43D4A.6,
Y47G6A.13, Y47G6A.5, Y50D4B.6, Y51B9A.9, Y52D5A.2, Y53F4B.1, Y69E1A.3, ZC373.3, ZC581.2, ZC581.7, ZK354.6, ZK507.1, ZK524.4, ZK596.2, ZK622.1, ZK666.8, zyg-1

Genes annotated directly: enables, IEA; IBA (12):
wee-1.3, grk-1, nsy-1, mlk-1, dlk-1, zak-1, ksr-1, riok-2, wee-1.1, mom-4, F31E3.2, ksr-2

Shown not to apply (1):
- rskd-1 (PX domain-containing protein): enables, IBA; ISS PMID:12077123

Further genes annotated to more specific terms (98):
- AC3.12 (Activin types I and II receptor domain-containing protein;Activin_recp domain-containing protein)
- atl-1 (Serine/threonine-protein kinase ATR;non-specific serine/threonine protein kinase)
- atm-1 (Serine/threonine-protein kinase ATM)
- B0207.7 (Protein kinase domain-containing protein)
- B0218.5 (Protein kinase domain-containing protein)
- bed-2 (BED-type domain-containing protein)
- C01C4.3 (Protein kinase domain-containing protein;Putative serine/threonine-protein kinase C01C4.3)
- C04G2.10 (Protein kinase domain-containing protein)
- C05C12.1 (Protein kinase domain-containing protein)
- C06E4.5 (Protein kinase domain-containing protein)
- C09D4.3 (Protein kinase domain-containing protein)
- C14A4.13 (Protein kinase domain-containing protein)
- C18C4.7 (GRIP domain-containing protein;Golgin-84)
- C26E6.1 (Protein kinase domain-containing protein)
- C27D8.1 (Protein kinase domain-containing protein)
- C28A5.6 (Protein kinase domain-containing protein)
- C34B2.3 (Protein kinase domain-containing protein)
- C44C10.7 (Protein kinase domain-containing protein)
- C49C8.1 (Protein kinase domain-containing protein)
- C55B7.10 (Protein kinase domain-containing protein)
- C56C10.6 (Protein kinase domain-containing protein)
- citk-1 (Phorbol-ester/DAG-type domain-containing protein)
- citk-2 (Phorbol-ester/DAG-type domain-containing protein)
- cst-1 (Serine/threonine-protein kinase cst-1 37kDa subunit)
- cst-2 (Serine/threonine-protein kinase cst-1)
- D2024.1 (Protein kinase domain-containing protein)
- D2045.7 (non-specific serine/threonine protein kinase)
- efk-1 (Eukaryotic elongation factor 2 kinase)
- F14H3.12 (non-specific serine/threonine protein kinase)
- F16B12.7 (Protein kinase domain-containing protein)
- F25F2.1 (Protein kinase domain-containing protein)
- F33D11.7 (Protein kinase domain-containing protein)
- F35C11.3 (Protein kinase domain-containing protein)
- F36H12.9 (Protein kinase domain-containing protein)
- F38E1.3 (Protein kinase domain-containing protein)
- F53C3.1 (Protein kinase domain-containing protein)
- F54H5.2 (Protein kinase domain-containing protein)
- F59A6.4 (Protein kinase domain-containing protein)
- F59E12.15 (Protein kinase domain-containing protein)
- famk-1 (Extracellular serine/threonine protein kinase CeFam20)
- gakh-1 (Protein kinase domain-containing protein)
- gck-1 (Germinal center kinase 1;non-specific serine/threonine protein kinase)
- gck-2 (Mitogen-activated protein kinase kinase kinase kinase)
- H05L14.1 (Protein kinase domain-containing protein)
- hasp-1 (non-specific serine/threonine protein kinase)
- hasp-2 (non-specific serine/threonine protein kinase)
- heri-1 (Chromo domain-containing protein)
- htip-2 (Protein HTATIP2)
- igcm-4 (receptor protein-tyrosine kinase)
- K02E10.7 (Protein kinase domain-containing protein)
- K06H7.8 (Putative serine/threonine-protein kinase K06H7.1)
- K08H2.5 (Protein kinase domain-containing protein)
- K09C6.2 (Protein kinase domain-containing protein)
- K09C6.7 (Protein kinase domain-containing protein)
- K09C6.8 (Protein kinase domain-containing protein)
- K09E4.1 (Protein kinase domain-containing protein)
- K11H12.9 (Protein kinase domain-containing protein)
- kin-18 (Serine/threonine-protein kinase SULU)
- kin-35 (Protein kinase domain-containing protein)
- let-363 (Target of rapamycin homolog)
- lrk-1 (Leucine-rich repeat serine/threonine-protein kinase 1)
- M05D6.1 (Protein kinase domain-containing protein)
- M7.7 (Protein kinase domain-containing protein)
- mps-1 (MiRP K channel accessory Subunit)
- ndk-1 (Nucleoside diphosphate kinase)
- pak-2 (Serine/threonine-protein kinase pak-2)
- pink-1 (Serine/threonine-protein kinase pink-1, mitochondrial)
- pmk-2 (Mitogen-activated protein kinase pmk-2;mitogen-activated protein kinase)
- pmk-3 (Mitogen-activated protein kinase pmk-3;mitogen-activated protein kinase)
- prde-1 (piRNA biogenesis factor prde-1)
- R10D12.10 (Protein kinase domain-containing protein)
- R13H9.6 (Protein kinase domain-containing protein)
- riok-1 (Serine/threonine-protein kinase RIO1)
- riok-3 (Serine/threonine-protein kinase RIO3)
- sek-6 (mitogen-activated protein kinase kinase)
- smg-1 (Serine/threonine-protein kinase smg-1)
- spe-55 (Protein kinase domain-containing protein)
- spe-6 (Serine/threonine-protein kinase spe-6)
- strd-1 (STE20-related kinase adapter protein strd-1)
- T05A7.6 (Protein kinase domain-containing protein)
- T05C12.1 (Protein kinase domain-containing protein)
- T24D5.4 (non-specific serine/threonine protein kinase)
- taf-1 (Bromo domain-containing protein;Transcription initiation factor TFIID subunit 1)
- tag-191 (Protein kinase domain-containing protein)
- ttbk-6 (Inactive tau-tubulin kinase ttbk-6)
- ttbk-7 (Protein kinase domain-containing protein)
- VY10G11R.1 (Protein kinase domain-containing protein)
- W03G9.5 (Protein kinase domain-containing protein)
- W09C3.1 (Protein kinase domain-containing protein)
- Y39G8C.2 (Protein kinase domain-containing protein)
- Y48B6A.10 (Protein kinase domain-containing protein)
- Y60A3A.16 (non-specific serine/threonine protein kinase)
- Y65B4A.9 (Protein kinase domain-containing protein)
- Y69F12A.1 (Protein kinase domain-containing protein)
- Y71F9AL.2 (Protein kinase domain-containing protein)
- Y73B6A.1 (Protein kinase domain-containing protein)
- ZK177.2 (uncharacterized protein)
- ZK354.2 (Protein kinase domain-containing protein)

Identifier: GO:0004672
Parent terms: is a kinase activity; is a phosphotransferase activity, alcohol group as acceptor; is a catalytic activity, acting on a protein
Child terms with annotated genes: protein histidine kinase activity (1); protein serine/threonine kinase activity (307); protein serine/threonine/tyrosine kinase activity (15); protein tyrosine kinase activity (91); transmembrane receptor protein kinase activity (38); histone kinase activity (18); cyclin-dependent protein kinase activity (14); protein serine kinase activity (135)
